Organism: Homo sapiens
Source: Enrichr library Reactome 2022
Set type: genes taking part in a curated pathway
Resource: https://reactome.org/download-data

Genes (77):
- ABRAXAS1 (abraxas 1, BRCA1 A complex subunit)
- ARTN (artemin)
- ATM (ATM serine/threonine kinase)
- ATRIP (ATR interacting protein)
- BABAM1 (BRISC and BRCA1 A complex member 1)
- BABAM2 (BRISC and BRCA1 A complex member 2)
- BARD1 (BRCA1 associated RING domain 1)
- BLM (BLM RecQ like helicase)
- BRCA1 (BRCA1 DNA repair associated)
- BRCC3 (BRCA1/BRCA2-containing complex subunit 3)
- BRIP1 (BRCA1 interacting DNA helicase 1)
- CCNB1 (cyclin B1)
- CDC25C (cell division cycle 25C)
- CDK1 (cyclin dependent kinase 1)
- CHEK1 (checkpoint kinase 1)
- CHEK2 (checkpoint kinase 2)
- DNA2 (DNA replication helicase/nuclease 2)
- EXO1 (exonuclease 1)
- H2AX (H2A.X variant histone)
- H2BC1 (H2B clustered histone 1)
- H2BC11 (H2B clustered histone 11)
- H2BC12 (H2B clustered histone 12)
- H2BC12L (H2B clustered histone 12 like)
- H2BC13 (H2B clustered histone 13)
- H2BC14 (H2B clustered histone 14)
- H2BC15 (H2B clustered histone 15)
- H2BC17 (H2B clustered histone 17)
- H2BC21 (H2B clustered histone 21)
- H2BC26 (H2B clustered histone 26)
- H2BC3 (H2B clustered histone 3)
- H2BC4 (H2B clustered histone 4)
- H2BC5 (H2B clustered histone 5)
- H2BC9 (H2B clustered histone 9)
- H3-4 (H3.4 histone, cluster member)
- H4C15 (H4 clustered histone 15)
- HERC2 (HECT and RLD domain containing E3 ubiquitin protein ligase 2)
- HUS1 (HUS1 checkpoint clamp component)
- KAT5 (lysine acetyltransferase 5)
- MDC1 (mediator of DNA damage checkpoint 1)
- MRE11 (MRE11 double strand break repair nuclease)
- NSD2 (nuclear receptor binding SET domain protein 2)
- PIAS4 (protein inhibitor of activated STAT 4)
- POLR1A (RNA polymerase I subunit A)
- POLR1B (RNA polymerase I subunit B)
- RAD17 (RAD17 checkpoint clamp loader component)
- RAD50 (RAD50 double strand break repair protein)
- RAD9A (RAD9 checkpoint clamp component A)
- RAD9B (RAD9 checkpoint clamp component B)
- RBBP8 (RB binding protein 8, endonuclease)
- REXO2 (RNA exonuclease 2)
- RFC2 (replication factor C subunit 2)
- RFC3 (replication factor C subunit 3)
- RFC4 (replication factor C subunit 4)
- RFC5 (replication factor C subunit 5)
- RHNO1 (RAD9-HUS1-RAD1 interacting nuclear orphan 1)
- RMI1 (RecQ mediated genome instability 1)
- RMI2 (RecQ mediated genome instability 2)
- RNF168 (ring finger protein 168)
- RNF8 (ring finger protein 8)
- RPA3 (replication protein A3)
- RRAD (RRAD, Ras related glycolysis inhibitor and calcium channel regulator)
- SERPINA2 (serpin family A member 2 (gene/pseudogene))
- TOP3A (DNA topoisomerase III alpha)
- TOPBP1 (DNA topoisomerase II binding protein 1)
- TP53 (tumor protein p53)
- TP53BP1 (tumor protein p53 binding protein 1)
- UBE2N (ubiquitin conjugating enzyme E2 N)
- UBE2V2 (ubiquitin conjugating enzyme E2 V2)
- UIMC1 (ubiquitin interaction motif containing 1)
- WEE1 (WEE1 G2 checkpoint kinase)
- WRN (WRN RecQ like helicase)
- YWHAB (tyrosine 3-monooxygenase/tryptophan 5-monooxygenase activation protein beta)
- YWHAE (tyrosine 3-monooxygenase/tryptophan 5-monooxygenase activation protein epsilon)
- YWHAG (tyrosine 3-monooxygenase/tryptophan 5-monooxygenase activation protein gamma)
- YWHAH (tyrosine 3-monooxygenase/tryptophan 5-monooxygenase activation protein eta)
- YWHAQ (tyrosine 3-monooxygenase/tryptophan 5-monooxygenase activation protein theta)
- YWHAZ (tyrosine 3-monooxygenase/tryptophan 5-monooxygenase activation protein zeta)

Set: G2/M DNA Damage Checkpoint R-HSA-69473
